Organism: Homo sapiens
Source: Rat Genome Database disease ontology annotations
Evidence codes: IAGP association of genotype and phenotype

Genes annotated directly (1):
- ACBD6 (acyl-CoA binding domain containing 6): IAGP from ClinVar; IAGP from OMIM; IAGP from ClinVar PMID:25741868

Disease: NEURODEVELOPMENTAL DISORDER WITH PROGRESSIVE MOVEMENT ABNORMALITIES
This disease is an autosomal recessive complex neurologic disorder characterized by global developmental delay apparent from infancy, impaired intellectual development, poor or absent speech, behavioral abnormalities, and various hyperkinetic movement disorders, including dystonia, spasticity, and cerebellar ataxia, that interfere with gait and cause a stooped posture. The disorder appears to be progressive with age-related deterioration of cognitive and motor function.
Identifier: DOID:9006408
Synonyms: ACBD6-RELATED CONDITION; NEDPM
Parent terms: is a Neurodevelopmental Disorders
